GO term: somatic hypermutation of immunoglobulin genes
Species: Homo sapiens
Database: Gene Ontology annotations
Description: Mutations occurring somatically that result in amino acid changes in the rearranged V regions of immunoglobulins.
Identifier: GO:0016446
Synonyms: somatic hypermutation of antibody genes
Parent terms: is a somatic diversification of immune receptors via somatic mutation; is a somatic diversification of immunoglobulins
Aspect: biological process
Evidence codes: IBA biological aspect of ancestor; IDA direct assay; IEA electronic annotation; IMP mutant phenotype; ISS sequence or structural similarity; NAS non-traceable author statement

Genes annotated directly (10):
- AICDA (activation induced cytidine deaminase): involved in, IMP PMID:21518874
- HMCES (5-hydroxymethylcytosine binding, ES cell specific): involved in, IDA PMID:35450882; IBA; IEA
- MCM3AP (minichromosome maintenance complex component 3 associated protein): involved in, IDA PMID:23652018
- MLH1 (mutL homolog 1): involved in, IBA
- MSH6 (mutS homolog 6): involved in, ISS
- PMS2 (PMS1 homolog 2, mismatch repair system component): involved in, IBA
- POLL (DNA polymerase lambda): involved in, NAS PMID:10982892
- POLQ (DNA polymerase theta): involved in, ISS; IEA
- REV1 (REV1 DNA directed polymerase): involved in, IDA PMID:16263170; IEA
- SAMHD1 (SAM and HD domain containing deoxynucleoside triphosphate triphosphohydrolase 1): involved in, ISS; IEA
